Term: chromosomal deletion syndrome
Species: Homo sapiens
Database: DISEASES (Jensen lab), knowledge channel; confidence from 1 to 5
Description: A chromosomal disease that has material basis in partial deletion of chromosomes.
Identifier: DOID:0060388
Synonyms: chromosome deletion syndrome
Parent terms: is a syndrome; is a Chromosome Deletion
Child terms with annotated genes: Wolf-Hirschhorn syndrome (4); Koolen de Vries syndrome (1); distal 10q deletion syndrome (1); chromosome 15q13.3 microdeletion syndrome (1); chromosome 15q24 deletion syndrome (1); chromosome 17q12 deletion syndrome (2); chromosome 18q deletion syndrome (3); chromosome 1p36 deletion syndrome (9); chromosome 1q21.1 deletion syndrome (9); chromosome 19p13.13 deletion syndrome (6); SATB2-associated syndrome (1); Miller-Dieker lissencephaly syndrome (3); Smith-Magenis syndrome (1); Phelan-McDermid syndrome (2); chromosome 5q deletion syndrome (3); Potocki-Shaffer syndrome (3); chromosome 2q37 deletion syndrome (1); Jacobsen Syndrome (5); Cri-du-Chat syndrome (1); thrombocytopenia-absent radius syndrome (1); Williams-Beuren syndrome (28); Rubinstein-Taybi syndrome (3); 22q11 Deletion Syndrome (3); Chromosome 11p Deletion Syndrome (3)

Genes annotated directly (3):
- BAZ1B (bromodomain adjacent to zinc finger domain 1B): confidence 5, MedlinePlus | confidence 4, UniProtKB-KW
- BCL7B (BAF chromatin remodeling complex subunit BCL7B): confidence 5, MedlinePlus | confidence 4, UniProtKB-KW
- LIMK1 (LIM domain kinase 1): confidence 5, MedlinePlus | confidence 4, UniProtKB-KW

Genes annotated directly: confidence 5, MedlinePlus (86):
- AANAT (aralkylamine N-acetyltransferase)
- AARS1 (alanyl-tRNA synthetase 1)
- ABAT (4-aminobutyrate aminotransferase)
- ABCA1 (ATP binding cassette subfamily A member 1)
- ABCB7 (ATP binding cassette subfamily B member 7)
- ABHD11 (abhydrolase domain containing 11)
- ACP6 (acid phosphatase 6, lysophosphatidic)
- ALX4 (ALX homeobox 4)
- ARHGAP32 (Rho GTPase activating protein 32)
- BCL9 (BCL9 transcription coactivator)
- BDNF (brain derived neurotrophic factor)
- BEST2 (bestrophin 2)
- BSX (brain specific homeobox)
- BUD23 (BUD23 rRNA methyltransferase and ribosome maturation factor)
- CACNA1A (calcium voltage-gated channel subunit alpha1 A)
- CALR (calreticulin)
- CDC42 (cell division cycle 42)
- CHD1L (chromodomain helicase DNA binding protein 1 like)
- CLDN3 (claudin 3)
- CLDN4 (claudin 4)
- CLIP2 (CAP-Gly domain containing linker protein 2)
- COMT (catechol-O-methyltransferase)
- CPLX1 (complexin 1)
- CREBBP (CREB binding lysine acetyltransferase)
- CTNND2 (catenin delta 2)
- DNAJC30 (DnaJ heat shock protein family (Hsp40) member C30)
- ECE1 (endothelin converting enzyme 1)
- EIF4H (eukaryotic translation initiation factor 4H)
- ELN (elastin)
- EP300 (EP300 lysine acetyltransferase)
- ETS1 (ETS proto-oncogene 1, transcription factor)
- EXT2 (exostosin glycosyltransferase 2)
- FKBP6 (FKBP prolyl isomerase family member 6 (inactive))
- FLI1 (Fli-1 proto-oncogene, ETS transcription factor)
- FMO5 (flavin containing dimethylaniline monoxygenase 5)
- FZD9 (frizzled class receptor 9)
- GABRD (gamma-aminobutyric acid type A receptor subunit delta)
- GJA5 (gap junction protein alpha 5)
- GJA8 (gap junction protein alpha 8)
- GNB1 (G protein subunit beta 1)
- GPHRB (golgi pH regulator B)
- GTF2I (general transcription factor IIi)
- GTF2IRD1 (GTF2I repeat domain containing 1)
- GTF2IRD2 (GTF2I repeat domain containing 2)
- HDAC4 (histone deacetylase 4)
- HNF1B (HNF1 homeobox B)
- hsa-miR-145-5p
- hsa-miR-146a-5p
- hsa-miR-590-5p
- HYDIN (HYDIN axonemal central pair apparatus protein)
- KCNAB2 (potassium voltage-gated channel subfamily A regulatory beta subunit 2)
- LAT2 (linker for activation of T cells family member 2)
- LETM1 (leucine zipper and EF-hand containing transmembrane protein 1)
- LHX1 (LIM homeobox 1)
- MAST1 (microtubule associated serine/threonine kinase 1)
- METTL27 (methyltransferase like 27)
- MLXIPL (MLX interacting protein like)
- MSX1 (msh homeobox 1)
- MTOR (mechanistic target of rapamycin kinase)
- NAT2 (N-acetyltransferase 2)
- NCF1 (neutrophil cytosolic factor 1)
- NFIX (nuclear factor I X)
- NRGN (neurogranin)
- NSD2 (nuclear receptor binding SET domain protein 2)
- NSUN5 (NOP2/Sun RNA methyltransferase 5)
- PAX6 (paired box 6)
- PHF21A (PHD finger protein 21A)
- PRDM16 (PR/SET domain 16)
- PRKAB2 (protein kinase AMP-activated non-catalytic subunit beta 2)
- RAI1 (retinoic acid induced 1)
- RBM8A (RNA binding motif protein 8A)
- RERE (arginine-glutamic acid dipeptide repeats)
- RFC2 (replication factor C subunit 2)
- RPS14 (ribosomal protein S14)
- SATB2 (SATB homeobox 2)
- SHANK3 (SH3 and multiple ankyrin repeat domains 3)
- SKI (SKI proto-oncogene)
- STX1A (syntaxin 1A)
- TBL2 (transducin beta like 2)
- TBX1 (T-box transcription factor 1)
- TCF4 (transcription factor 4)
- TMEM270 (transmembrane protein 270)
- TRIM50 (tripartite motif containing 50)
- TSHZ1 (teashirt zinc finger homeobox 1)
- VPS37D (VPS37D subunit of ESCRT-I)
- WT1 (WT1 transcription factor)

Further genes annotated to more specific terms (4):
- CRK (CRK proto-oncogene, adaptor protein)
- KANSL1 (KAT8 regulatory NSL complex subunit 1)
- PAFAH1B1 (platelet activating factor acetylhydrolase 1b regulatory subunit 1)
- YWHAE (tyrosine 3-monooxygenase/tryptophan 5-monooxygenase activation protein epsilon)
